Organism: Homo sapiens
Source: Harmonizome dataset Reactome Pathways 2014
Set type: pathway

Genes (11):
GGCX F10 PROS1 GAS6 VKORC1 F7 F9 PROC F2 PROZ FURIN

Gene set: Gamma-carboxylation, transport, and amino-terminal cleavage of proteins
Link: http://www.reactome.org/PathwayBrowser/#/R-HSA-159854
